Transcription factor: HOXC12 (homeobox C12)
Species: Homo sapiens
Database: ChEA3, Enrichr query co-occurrence library
Content: the 300 genes that most often appear with the factor in gene lists submitted for enrichment analysis

Co-occurring genes (292):
HOXC13, HOXC10, HOXC11, PITX1, LHX2, SIM2, HOXC4, HOXC8, HOXC6, HOXC9, MNX1, HOTAIR, OSER1, EN1, HOXA5, HOXA9, WT1, HOXB6, HOXD11, GBX2, COMP, HOXA7, HOXB13, FOS, ALX4,
ZBTB16, ONECUT2, FOXA1, PAX9, MLF2, TBX4, LEF1, CXCL10, KLF4, EGR3, GATA4, HOXD12, NR2F2, EGR2, HOXD10, PITX2, MEIS2, HOXB8, DMRT2, PENK, SLC6A2, HOXD9, FOXC2, PTP4A3, ALDH1A3,
HOXB3, OTX1, MMP9, HOXB2, LHX9, HOXD13, EBF1, PAX2, NPTX2, HOXB7, NPRL3, FOXD1, EVX1, HOXB5, LMX1B, HOXB9, FOXC1, NR5A1, PAX7, POU4F2, PAX6, EOMES, FOXF1, TBX3, ATF3,
HOXC5, EGR1, PAX1, ASIC2, WNT7B, KIF26B, FOXF2, HOXA10, LBX1, SFRP1, SSTR1, GATA3, TBX15, EN2, HOXA13, SOCS2, TBX2, DLX5, BARX1, POU4F1, HOXD8, CDX2, HOXA2, GSC, GRM8,
ID4, TFAP2A, TAC1, IRX2, BARX2, OTX2, MSX1, LGALS12, AURKB, MSX2, FOXB1, ZIC1, UNCX, COL12A1, GPRC5A, NR2E1, GSX1, SP8, POU3F3, SIX2, EMX2, CACNA1A, PPP2R2C, FOSB, CBLN2,
NFIB, CDKN2A, FOXD3, COL1A1, TMEM178A, PRKRA, TLX1, BARHL2, ZIC2, CCN1, TGFBR3, ARNT2, EBF3, ITPKA, SHOX2, CXXC1, GATA2, IRX5, HAS3, HAND1, PRDM13, KIT, ADM, HMX3, DUSP6,
RASL10A, DLX3, NEURL1, GATA6, DLX1, DLX2, DMRTA2, MEST, ONECUT3, SIX3, PAX3, MAFB, SOX2, POU3F1, ONECUT1, ZIC4, SOX11, FOXQ1, HS6ST3, BMP2, SOX17, KCNB1, LHX6, KL, PHOX2B,
TLX3, SALL3, NMNAT2, TBX20, VAX1, JAKMIP1, ATOH8, FOXL1, KCNC2, EGFR, MRTFA, FOXA2, HOXA4, TBX18, KREMEN2, TBX1, IRX1, PDHX, LHX1, MEOX2, CRHBP, LMX1A, LOXL2, HOOK1, EDN2,
MME, EVX2, LPAR1, ZYG11A, ADAMTS1, EFNA2, IRX3, CITED1, SOX9, GFI1, CACHD1, HOXA3, SOX14, TRPA1, ESRP1, NTRK2, OTP, EBF2, NELL2, MECOM, ADH7, EMX1, NEUROG3, DMRT1, PTGS2,
NR4A2, PAX5, HMX2, DUSP12, FN1, LAMC2, CUX2, PPARG, HMX1, CNTNAP2, FOXD2, GSX2, TMTC1, VAX2, ISL2, EFEMP1, APOD, MPPED2, TBR1, HSD17B2, SIM1, RFX6, SOX21, POU4F3, HES6,
HAND2, RFX4, STAC2, HIC1, OSR2, CBX4, SULF1, FEV, TBX5, TAFA4, OLIG3, MEOX1, LHX5, CNTN1, RET, PRAME, UNC5B, TSPAN8, OLIG2, TXNIP, LHX8, TCF21, EEF1A2, LGR6, SP5,
SALL4, MYOD1, CBLN1, HOXB4, GHR, COL2A1, LRRC15, RUNX3, CXCL12, MEIS1, TESC, PTGIS, POU3F2, TFPI2, SOX1, VSX2, GJB2
